Organism: Mus musculus (genes given as human orthologs)
Source: ChEA3, literature ChIP-seq library
Content: genes bound by the factor in one published ChIP-seq study

Putative targets (619):
ABCA3, ABCC9, ABCE1, ABHD13, ACAA2, ACAD10, ACBD4, ACP1, ACTB, ACTN4, ACTR3, ADAT2, AFG3L1P, AGBL5, AGER, AGO1, AIFM1, AKAP1, ALAS1, ALDH16A1, ALG5, ALG8, ALKBH5, ANAPC10, ANG,
ANKRD26, ANKRD37, ANO6, AP1G1, AP3B1, APC, ARF1, ARHGDIA, ARID1A, ARIH1, ARL5A, ARL8B, ARMC6, ARPC1A, ARPC2, ASCC1, ASH1L, ATF4, ATG10, ATP5MC2, ATP6V0D1, ATXN3, AURKA, AZI2, B3GALNT2,
B3GNT2, B4GALT7, BANP, BBS2, BCAS2, BCL2L1, BDNF, BFAR, BPNT1, BRAF, BRAP, BRD2, BTG1, C1D, C2CD5, CACYBP, CAGE1, CAMK2D, CAMSAP2, CAPZA2, CARF, CASP2, CBX5, CBY1, CC2D1B,
CCDC110, CCDC127, CCDC47, CCDC57, CCDC59, CCDC91, CCDC92, CCDC93, CCNY, CDC50A, CDK12, CDKN1A, CDT1, CEBPD, CEP250, CEP78, CEP85, CFDP1, CHD9, CHERP, CHMP2A, CHMP3, CHMP7, CIAO3, CIAPIN1,
CILK1, CISD1, CITED2, CLK4, CLPTM1L, CLPX, CNOT9, COG2, COG6, COP1, COPS7B, COPS8, COQ2, COQ9, CPSF1, CRTC1, CSE1L, CSK, CSNK1A1, CSTF1, CTBP1, CTDSPL2, CTNNA3, CUL4A, CYCS,
D2HGDH, DAP, DAP3, DCAF10, DCAF8, DCP1A, DCTN5, DCUN1D2, DDHD2, DDIT4, DDX10, DDX42, DDX56, DFFB, DLGAP4, DNAJA3, DPH3, DSN1, DTWD1, DTX4, DUSP1, DYNC1LI1, DYNC2I2, E2F6, ECHDC1,
EGF, EHMT1, EID1, EIF1, EIF3A, EIF3E, EIF4A2, EIF5A, EIF5B, ELF1, ENTPD6, EPC1, ERGIC3, ERLIN2, ESCO1, ESRRA, EXD1, EXOC2, EXOSC8, EXT2, FADD, FASTKD3, FAU, FBXO11, FBXO42,
FBXO5, FBXO9, FBXW11, FGFR1OP2, FIGNL1, FKBP1A, FNBP4, FNDC3A, FOXO3, FSD1L, FUT8, G0S2, GARS1, GCFC2, GET1, GFOD2, GGNBP2, GLUD1, GMCL1, GNB1L, GNE, GNL3, GOLGA1, GOLGA6A, GOLGA7,
GOT2, GPBP1L1, GPR19, GTF2A1, GTF2F2, GTF3C1, GTPBP10, GXYLT1, HASPIN, HDAC2, HDLBP, HEATR3, HEATR5B, HERC4, HIBADH, HINFP, HMGN1, HNRNPA1, HNRNPH1, HNRNPH3, HNRNPK, HNRNPL, HNRNPU, HNRNPUL2, HP1BP3,
HSP90AA1, HSPA12A, HSPA5, IGHMBP2, ILF2, IMMT, ING1, INSR, INTS10, INTS2, INTS3, IPMK, IPO9, IQCC, IRAK2, IRS2, ISCA1, JMJD4, KAT14, KDM3A, KDM3B, KDM4C, KDSR, KIF5B, KIFC1,
KLHDC4, KMT2C, KNL1, KPNA1, KPNA2, KPNB1, KRAS, LENG8, LIG4, LRP2BP, LSM11, LSM2, LSM7, LTBP2, MAGEB3, MAN1B1, MAP1LC3B, MAPKAP1, MBD1, MBTPS1, MCAT, MCM4, MCOLN1, MCPH1, MCRS1,
MED23, MEF2B, MFSD1, MFSD11, MGA, MIA2, MICU2, MIX23, MKKS, MKNK1, MLLT3, MLST8, MMAA, MMP1, MOCS2, MOK, MORC3, MORF4L1, MPC2, MRPL15, MRPL17, MRPL21, MRPL32, MRPL39, MRPL44,
MRPL45, MRPL49, MRPL54, MRPL9, MRPS18B, MRPS23, MRPS24, MRRF, MRS2, MSL2, MSRA, MTCH2, MTG1, MTRR, MVD, MYCBP, MYT1, NAA50, NABP1, NADK, NAE1, NANP, NAT10, NAXE, NCAPD3,
NCOR1, NDEL1, NDRG3, NDUFB10, NDUFS6, NEK4, NFAT5, NIPSNAP2, NOL7, NOP56, NR1D2, NR3C1, NRF1, NSL1, NSMCE4A, NT5C3B, NUP50, NUP58, ODC1, OPA1, OXNAD1, P4HA1, P4HB, PAG1, PAIP2,
PALB2, PAM, PARK7, PARP6, PBRM1, PCBP1, PCCB, PCGF1, PCID2, PCMT1, PCMTD2, PCYT2, PDGFRA, PDIA5, PDS5B, PEX3, PFN1, PGAM1, PGRMC2, PHF12, PHOSPHO1, PIGP, PINK1, PITPNB, PKD2L2,
PKMYT1, PLCB1, PLEKHA8, PLEKHB1, PLEKHG2, PLK1, POLA2, POLG, POLG2, POLH, POLR2B, POLR2E, POLR2H, POLR2J, POLR3E, POLRMT, POMT1, POP7, PPIL4, PPP1R10, PPP1R12A, PPP3CA, PPP4R1L, PPP4R3A, PPP6R1,
PPP6R3, PREB, PRELID3B, PRKDC, PRMT2, PRMT5, PRPF3, PRPF39, PSMA2, PSMB2, PSMG1, PSTK, PTEN, PTK2, PTMA, PTPRU, RAB10, RAB12, RAB18, RAB32, RAB33B, RAB35, RABEP1, RAD21, RAD23A,
RAD51AP1, RAF1, RANBP1, RANBP2, RANBP3, RAP1GDS1, RAP2A, RAP2B, RAPGEF6, RASAL2, RBAK, RBM17, RBM18, RBSN, REV1, RFXANK, RIOK1, RMI1, RMND1, RNASE4, RNF139, RNF149, RNF38, RNF8, ROCK1,
ROPN1L, RPL14, RPL27, RPL38, RPS6KB1, RPUSD4, RRAGA, RTN3, RUNX2, RWDD1, RXRB, SACM1L, SAE1, SAMHD1, SAP18, SARS1, SDCBP, SDCCAG8, SDHA, SENP3, SESN1, SETD4, SF1, SFT2D3, SGMS1,
SGO1, SH3YL1, SHPRH, SLC10A7, SLC35B3, SLC39A10, SLC39A7, SLC9D1, SMAD4, SMARCA4, SMARCC1, SMYD3, SNAP23, SNRNP70, SNX14, SNX18, SOCS4, SOD2, SP3, SPECC1L, SPG7, SPOP, SPPL2B, SRFBP1, SRRM1,
SRSF1, SRSF2, SRSF5, SRSF7, SSH2, STAG1, STIM2, STRN3, STX12, STX16, STX7, SUGP2, SUMF2, SUMO2, SUPT3H, SYS1, TATDN3, TAX1BP1, TBC1D7, TBK1, TBL1XR1, TBPL1, TDRD7, TEAD1, TENT2,
TENT4A, TEX2, TFG, THAP12, THOC1, TIA1, TINF2, TLE1, TM9SF2, TMBIM4, TMED3, TMED4, TMEM106B, TMEM106C, TMEM11, TMEM131, TMEM170A, TMX1, TMX3, TOB1, TOMM20, TOMM7, TOP2B, TRAP1, TRIM23,
TRIM32, TRMT2A, TSGA10, TSNAX, TTC9C, TTYH2, TUBA1B, TUBD1, TUBG1, TXNL4A, UBB, UBC, UBE2G1, UBE2I, UBR4, UBXN7, UGGT2, ULK2, UPF1, UQCRC1, USP10, USP37, USP8, VAPB, VDAC3,
VEGFA, VPS13A, VPS13C, VPS26B, WBP2, WBP4, WDFY2, WDHD1, WDR12, WDR4, WDR43, WDR70, WDSUB1, WIPF2, WIPI2, WRN, WWOX, WWP1, XPA, XPO5, XRCC2, XTBD1, YARS2, YEATS4, YIPF2,
YLPM1, YPEL5, YTHDF1, ZBED4, ZBTB41, ZBTB43, ZC3H14, ZC3H15, ZC3H8, ZCWPW1, ZFAND5, ZFAT, ZFP36L2, ZFYVE16, ZNF106, ZNF638, ZNFX1, ZSWIM6, ZXDC

Experiment (factor, PMID, method, cell type, species): PPARG 23326641 CHIPSEQ C3H10T12 MOUSE
